Organism: Mus musculus
Source: miEAA, miRTarBase mature

microRNAs (16):
mmu-miR-1195, mmu-miR-125a-3p, mmu-miR-125a-5p, mmu-miR-125b-5p, mmu-miR-29a-3p, mmu-miR-29b-3p, mmu-miR-29c-3p, mmu-miR-3089-5p, mmu-miR-3102-3p, mmu-miR-351-5p, mmu-miR-384-3p, mmu-miR-466d-5p, mmu-miR-466i-5p, mmu-miR-466k, mmu-miR-466l-5p, mmu-miR-804

microRNA set: Gm14137
